# mitochondrial complex V (ATP synthase) deficiency nuclear type 4

Organism: Drosophila melanogaster
Source: Alliance of Genome Resources disease annotations
Evidence codes: IEA electronic annotation

A mitochondrial complex V (ATP synthase) deficiency that has material basis in mutation in the ATP5F1A gene on chromosome 18q21.1.

Associated genes (1):
- blw (bellwether): implicated via orthology, IEA based on atp5f1a (Dre)

Identifier: DOID:0060333
Synonyms: MC5DN4; mitochondrial complex V (ATP synthase) deficiency, ATP5A1 type; mitochondrial complex V (ATP synthase) deficiency, encephalopathic, ATP5A1 type
Parent terms: is a mitochondrial complex V (ATP synthase) deficiency
Child terms with annotated genes: mitochondrial complex V (ATP synthase) deficiency nuclear type 4A (1); mitochondrial complex V (ATP synthase) deficiency nuclear type 4B (1)
